GO0070373 negative regulation of erk1 and erk2 cascade
Rattus norvegicus, miEAA, miRWalk GO mature

microRNAs (5):
- rno-miR-146a-5p
- rno-miR-494-3p
- rno-miR-206-3p
- rno-miR-1-3p
- rno-miR-320-3p
